Organism: Escherichia coli K-12
Source: Gene Ontology annotations
Aspect: biological process
Evidence codes: IEA electronic annotation

Genes annotated directly (1):
- napC (periplasmic nitrate reductase cytochrome c protein): involved in, IEA

GO term: denitrification pathway
The reduction of nitrate to dinitrogen by four reduction reactions: nitrate reduced to nitrite, then to nitric oxide, then to nitrous oxide, and finally to dinitrogen.
Identifier: GO:0019333
Parent terms: is a nitrogen cycle metabolic process
